GO term: negative regulation of attachment of mitotic spindle microtubules to kinetochore
Species: Candida parapsilosis CDC317
Database: Gene Ontology annotations
Description: Any process that stops, prevents or reduces the frequency, rate or extent of attachment of spindle microtubules to kinetochore involved in mitotic sister chromatid segregation.
Identifier: GO:1902424
Synonyms: down regulation of attachment of spindle microtubules to kinetochore involved in mitosis; down regulation of attachment of spindle microtubules to kinetochore involved in mitotic sister chromatid segregation; down regulation of attachment of spindle microtubules to mitotic chromosome; down-regulation of attachment of spindle microtubules to kinetochore involved in mitosis; down-regulation of attachment of spindle microtubules to kinetochore involved in mitotic sister chromatid segregation; down-regulation of attachment of spindle microtubules to mitotic chromosome
Parent terms: is a negative regulation of attachment of spindle microtubules to kinetochore; is a regulation of attachment of mitotic spindle microtubules to kinetochore
Regulates: negatively regulates attachment of mitotic spindle microtubules to kinetochore
Aspect: biological process
Evidence codes: IEA electronic annotation

Genes annotated directly (1):
- CDC28 (cyclin-dependent serine/threonine-protein kinase): acts upstream of or within, IEA
